# resistance to chemicals: decreased (trifluoperazine)

Organism: Saccharomyces cerevisiae S288C
Source: Saccharomyces Genome Database phenotype annotations

Genes whose perturbation gives this phenotype (31):
- ATG40 (Atg40p): null, heterozygous diploid, systematic mutation set PMID:14718172
- CSG2 (mannosylinositol phosphorylceramide synthase regulatory subunit): unspecified, classical genetics PMID:3531397
- DAK2 (dihydroxyacetone kinase): null, heterozygous diploid, systematic mutation set PMID:14718172
- DFG5 (putative mannan endo-1,6-alpha-mannosidase): null, heterozygous diploid, systematic mutation set PMID:14718172
- DOP1 (Dop1p): null, heterozygous diploid, systematic mutation set PMID:14718172
- FCF1 (rRNA-processing protein FCF1): null, heterozygous diploid, systematic mutation set PMID:14718172
- HLJ1 (type I HSP40 co-chaperone HLJ1): null, heterozygous diploid, systematic mutation set PMID:14718172
- HSC82 (Hsp90 family chaperone HSC82): null, heterozygous diploid, systematic mutation set PMID:14718172
- HSP10 (Hsp10p): null, heterozygous diploid, systematic mutation set PMID:14718172
- HSV2 (phosphatidylinositol-3,5-bisphosphate binding protein HSV2): null, heterozygous diploid, systematic mutation set PMID:14718172
- MRPS5 (mitochondrial 37S ribosomal protein uS5m MRPS5): null, heterozygous diploid, systematic mutation set PMID:14718172
- NAT2 (Nat2p): null, heterozygous diploid, systematic mutation set PMID:14718172
- NEO1 (aminophospholipid-translocating P4-type ATPase NEO1): null, heterozygous diploid, systematic mutation set PMID:14718172
- NOC2 (mRNA-binding ribosome synthesis protein NOC2): null, heterozygous diploid, systematic mutation set PMID:14718172
- OAC1 (Oac1p): null, heterozygous diploid, systematic mutation set PMID:14718172
- OPI10 (Opi10p): null, heterozygous diploid, systematic mutation set PMID:14718172
- PCL8 (Pcl8p): null, classical genetics PMID:28720834
- RCY1 (Rcy1p): null, classical genetics PMID:28720834
- RIM101 (alkaline-responsive transcriptional regulator RIM101): null, heterozygous diploid, systematic mutation set PMID:14718172
- SAP1 (putative AAA family ATPase SAP1): null, heterozygous diploid, systematic mutation set PMID:14718172
- SOD1 (superoxide dismutase SOD1): null, classical genetics PMID:28720834
- SSD1 (mRNA-binding translational repressor SSD1): null, classical genetics PMID:8918228
- TCA17 (Tca17p): null, heterozygous diploid, systematic mutation set PMID:14718172
- TUB4 (gamma-tubulin): null, heterozygous diploid, systematic mutation set PMID:14718172
- UBA2 (E1 ubiquitin-activating protein UBA2): null, heterozygous diploid, systematic mutation set PMID:14718172
- VPS15 (ubiquitin-binding serine/threonine protein kinase VPS15): null, classical genetics PMID:28720834
- XRS2 (Xrs2p): null, heterozygous diploid, systematic mutation set PMID:14718172
- YHR095W: null, heterozygous diploid, systematic mutation set PMID:14718172
- YMR262W (putative endodeoxyribonuclease): null, heterozygous diploid, systematic mutation set PMID:14718172
- YOR292C (uncharacterized protein): null, heterozygous diploid, systematic mutation set PMID:14718172
- YPT1 (Rab family GTPase YPT1): conditional, classical genetics, elevated temperature (37°C) PMID:3286011

Parent terms: is a resistance to chemicals: decreased
